Organism: Mus musculus
Source: Enrichr library ESCAPE
Set type: gene sets from embryonic stem cell studies: binding targets, perturbation responses, interactions and screen hits
Resource: http://www.maayanlab.net/ESCAPE/

Genes (16):
ACL6A, Actb, Actg1, Actr6, Brd8, Ep400, Epc1, Epc2, Ing3, Kat5, RUVB1, RUVB2, Srcap, Trrap, Vps72, YETS4

Gene list: Protein DMAP1-20946988
Study: PMID:20946988
